Organism: Arabidopsis thaliana
Source: Gene Ontology annotations
Aspect: biological process
Evidence codes: IBA biological aspect of ancestor; IEA electronic annotation; ISS sequence or structural similarity

Genes annotated directly (2):
- AT5G01230 (S-adenosyl-L-methionine-dependent methyltransferases superfamily protein): involved in, IEA
- AT5G27470 (seryl-tRNA synthetase / serine-tRNA ligase): involved in, ISS; IBA

Genes annotated directly: involved in, IBA (67):
AT2G25210, AT3G11250, AT3G51190, AT5G24510, AT5G27850, AT3G23390, AT1G33120, AT5G02450, AT4G39520, AT3G44010, AT1G27400, AT1G74050, AT2G34480, AT3G43980, EMB2296, STV1, AT2G40010, AT1G01100, AT5G27770, AT5G20290, P40, AT4G26230, AT4G33865, AT3G49910, AT3G55750,
AT4G17390, AT3G14600, RPSAb, AT2G20280, AT1G07070, AT1G67430, AT3G06700, AT5G59240, AT1G18540, AT4G36130, DRG1, AT3G02190, AT1G72660, PGY2, AT4G10450, AT3G59540, AT3G09200, AT5G56710, AT1G02830, AT5G28060, AT1G41880, AT4G16720, AT5G67510, RPL24A, AT3G53890,
AT4G00810, AT1G74060, AT1G29965, AT3G05560, AT3G06680, AT4G31985, AT2G37600, AT1G74270, AT3G53740, AT2G19740, AT5G27700, AT2G43460, AT2G47570, AT4G14320, AT5G47700, AT3G04920, RPL18

Further genes annotated to more specific terms (58):
- RACK1C_AT (receptor for activated C kinase 1C)
- AT2G44070 (NagB/RpiA/CoA transferase-like superfamily protein)
- AT1G36730
- AT3G44590 (60S acidic ribosomal protein family)
- AT5G06830 (uncharacterized protein)
- ERF1-2 (eukaryotic release factor 1-2)
- AT5G15610 (Proteasome component (PCI) domain protein)
- AT3G02200 (Proteasome component (PCI) domain protein)
- ERF1-1 (eukaryotic release factor 1-1)
- EIF4A1
- EIF3K
- AT2G47090 (zinc ion binding/nucleic acid binding protein)
- FHIT (FRAGILE HISTIDINE TRIAD)
- TIF3H1
- AT2G18720
- PEL1 (Eukaryotic release factor 1 (eRF1) family protein)
- AT3G60300 (RWD domain-containing protein)
- AT2G35360 (ubiquitin family protein)
- AT4G20980
- EIF3G1
- ERF1-3 (eukaryotic release factor 1-3)
- AT1G66070
- EIF2 GAMMA
- AT5G38640 (NagB/RpiA/CoA transferase-like superfamily protein)
- EIF2 BETA
- AT5G40040 (60S acidic ribosomal protein family)
- AT4G18330
- AT2G46290 (Transducin/WD40 repeat-like superfamily protein)
- TIF3C2
- AT2G27710 (60S acidic ribosomal protein family)
- AT5G25754 (RNA polymerase I-associated factor PAF67)
- AT5G37475
- AT3G07920
- TRIP-1 (TGF-beta receptor interacting protein 1)
- AT1G72730 (DEA(D/H)-box RNA helicase family protein)
- EIF3E
- AT3G58390 (Eukaryotic release factor 1 (eRF1) family protein)
- EIF4A-2 (eif4a-2)
- AT5G25757 (RNA polymerase I-associated factor PAF67)
- EIF2
- ATARCA (Transducin/WD40 repeat-like superfamily protein)
- RACK1B_AT (receptor for activated C kinase 1B)
- AT3G28500 (60S acidic ribosomal protein family)
- AT5G01940
- EIF3B-2
- AT3G47610 (transcription regulator/ zinc ion binding protein)
- AT1G48970 (NagB/RpiA/CoA transferase-like superfamily protein)
- AT1G71350
- AT5G58410 (HEAT/U-box domain-containing protein)
- AT3G62240 (RING/U-box superfamily protein)
- emb1441 (zinc knuckle (CCHC-type) family protein)
- EIF3C
- EIF3G2
- TIF3B1
- AT1G77840
- AT5G44320
- EIF3A
- AT2G27720 (60S acidic ribosomal protein family)

GO term: cytoplasmic translation
The chemical reactions and pathways resulting in the formation of a protein in the cytoplasm. This is a ribosome-mediated process in which the information in messenger RNA (mRNA) is used to specify the sequence of amino acids in the protein.
Identifier: GO:0002181
Parent terms: is a translation
Child terms with annotated genes: cytoplasmic translational elongation (18); cytoplasmic translational initiation (37); cytoplasmic translational termination (3)
